GO term: negative regulation of stress-activated MAPK cascade
Species: Gallus gallus
Database: Gene Ontology annotations
Description: Any process that stops, prevents, or reduces the frequency, rate or extent of signal transduction mediated by the stress-activated MAPK cascade.
Identifier: GO:0032873
Synonyms: down regulation of stress-activated MAPK cascade; down-regulation of stress-activated MAPK cascade; downregulation of stress-activated MAPK cascade; negative regulation of p38 MAPK signaling; negative regulation of p38 MAPK signalling; negative regulation of stress-activated MAPK signaling pathway
Parent terms: is a regulation of stress-activated MAPK cascade; is a negative regulation of MAPK cascade; is a negative regulation of stress-activated protein kinase signaling cascade
Regulates: negatively regulates stress-activated MAPK cascade
Aspect: biological process
Evidence codes: IEA electronic annotation

Genes annotated directly (3):
- FOXM1 (forkhead box M1): involved in, IEA
- FOXO1 (forkhead box O1): involved in, IEA
- QARS (glutaminyl-tRNA synthetase): involved in, IEA
